Organism: Rattus norvegicus
Source: Alliance of Genome Resources disease annotations
Evidence codes: IEA electronic annotation

Associated genes (1):
- Smpd1 (sphingomyelin phosphodiesterase 1): implicated via orthology, IEA based on SMPD1 (Hsa)

Disease: Niemann-Pick disease type A
A Niemann-Pick disease characterized by onset in infancy and involvement of neurological tissues that has material basis in an autosomal recessive mutation of the SMPD1 gene on chromosome 11p15.4.
Identifier: DOID:0070111
Synonyms: acid sphingomyelinase deficiency, neurovisceral type; classical Niemann Pick disease; neuronal cholesterol lipidoses; neuronal cholesterol lipidosis; Niemann Pick's disease type A; Niemann Pick disease, acute neuronopathic form
Parent terms: is a Niemann-Pick disease
